# negative regulation of calcium ion transmembrane transport via high voltage-gated calcium channel (GO:1904878)

Organism: Homo sapiens
Source: miEAA, GO Annotations indirect mature

microRNAs (57):
- hsa-miR-103b
- hsa-miR-1276
- hsa-miR-1293
- hsa-miR-130b-3p
- hsa-miR-148a-3p
- hsa-miR-148b-3p
- hsa-miR-15a-5p
- hsa-miR-15b-5p
- hsa-miR-16-5p
- hsa-miR-195-5p
- hsa-miR-19b-3p
- hsa-miR-21-5p
- hsa-miR-3150a-5p
- hsa-miR-3150b-5p
- hsa-miR-3151-5p
- hsa-miR-3165
- hsa-miR-3180
- hsa-miR-3180-3p
- hsa-miR-3196
- hsa-miR-335-5p
- hsa-miR-371a-5p
- hsa-miR-374a-5p
- hsa-miR-374b-5p
- hsa-miR-3926
- hsa-miR-3936
- hsa-miR-424-5p
- hsa-miR-4422
- hsa-miR-4483
- hsa-miR-4523
- hsa-miR-4524a-5p
- hsa-miR-4524b-5p
- hsa-miR-4528
- hsa-miR-4651
- hsa-miR-4652-3p
- hsa-miR-4668-3p
- hsa-miR-4668-5p
- hsa-miR-497-5p
- hsa-miR-503-5p
- hsa-miR-5197-5p
- hsa-miR-548c-3p
- hsa-miR-548e-5p
- hsa-miR-548s
- hsa-miR-552-5p
- hsa-miR-608
- hsa-miR-646
- hsa-miR-6732-5p
- hsa-miR-6752-5p
- hsa-miR-6756-5p
- hsa-miR-6766-5p
- hsa-miR-6782-5p
- hsa-miR-6816-5p
- hsa-miR-6838-5p
- hsa-miR-6842-5p
- hsa-miR-6880-5p
- hsa-miR-7110-5p
- hsa-miR-8071
- hsa-miR-92a-2-5p
